# cellular response to sucrose starvation

Organism: Arabidopsis thaliana
Source: Gene Ontology annotations
Aspect: biological process
Evidence codes: IEP expression pattern

Any process that results in a change in state or activity of a cell (in terms of movement, secretion, enzyme production, gene expression, etc.) as a result of deprivation of sucrose.

Genes annotated directly (7):
- BCE2 (2-oxoacid dehydrogenases acyltransferase family protein): involved in, IEP PMID:11080291; IEP PMID:11418132
- AT1G12080 (Vacuolar calcium-binding protein-like protein): acts upstream of positive effect, IEP PMID:17145720
- AT3G59370 (Vacuolar calcium-binding protein-like protein): acts upstream of negative effect, IEP PMID:17145720
- DIN4 (Transketolase family protein): involved in, IEP PMID:11080291
- AT1G62480 (Vacuolar calcium-binding protein-like protein): acts upstream of positive effect, IEP PMID:17145720
- AT1G21400 (thiamine diphosphate-binding fold (THDP-binding) superfamily protein): involved in, IEP PMID:11418132
- ASN1 (glutamine-dependent asparagine synthase 1): acts upstream of or within, IEP PMID:16354162

Identifier: GO:0043617
Parent terms: is a cellular response to starvation
